Organism: Homo sapiens
Source: Enrichr
Each entry lists marker genes of a cell type.

## Chief Cell Stomach Human
Genes: LIPF, PGC, PGA4, PGA3, PGA5

## Cholangiocyte Bile Duct Human
Genes: EPCAM, KRT19, FXYD2, KRT7, SOX9, CD3D, CFTR

## Chromaffin Cell Adrenal Gland Human
Genes: CHRNA3, CHRNB4, TH, NCAM1, NPY

## Claudin-low Cell Bladder Human
Genes: CLDN7, ZEB1, CLDN4, ZEB2, SNAI2, VIM, TWIST1, CLDN3

## Club Cell (Clara Cell) Lung Human
Genes: MUC5B, SCGB1A1, SCGB3A1, HP, SCGB3A2, TFF3, MUC4

## Common Myeloid Progenitor Cell Undefined Human
Genes: CD7, FLT3, MME, CD38, THY1

## Conventional Dendritic Cell 1(cDC1) Skin Human
Genes: THBD, CD4, CLEC10A, IRF8, CLEC9A, WDFY4

## Conventional Dendritic Cell 1(cDC1) Undefined Human
Genes: XCR1, THBD, RAB32, CADM1, CLEC9A

## Conventional Dendritic Cell 2(cDC2) Liver Human
Genes: CLEC10A, GNAO1, FCER1A, PPA1, HLA-DQA1

## Conventional Dendritic Cell 2(cDC2) Skin Human
Genes: CD4, SOCS2, IRF4, SLCO5A1, CXCR4, CD1E

## Conventional Dendritic Cell 2(cDC2) Spleen Human
Genes: CLEC10A, GNAO1, FCER1A, PPA1, HLA-DQA1

## Conventional T(Tconv) Cell Peripheral Blood Human
Genes: IL2RA, ITGA4, TRAT1, IKZF2, IL7R

## Corticotroph Tumor Cell Kidney Human
Genes: POMC, EPCAM, RASD1, PITX1, PCSK1N, MEN1, TBX19

## Cranial Neural Crest Cell Skin Human
Genes: POSTN, PLP1, SOX10, PAX3, TFAP2A

## Cytotoxic CD8+ T Cell Blood Human
Genes: FGFBP2, GNLY, GZMB, GZMA, NKG7, GZMH, KLRG1

## Cytotoxic CD8+ T Cell Undefined Human
Genes: GZMK, LAMP1, GZMA, NKG7, PRF1, TNF, FASLG, TNFSF10

## Cytotoxic Cell Pancreas Human
Genes: KLRK1, GZMB, KLRD1, PRF1, KLRB1, GZMH

## Cytotoxic Double-Positive T Cell Liver Human
Genes: GNLY, GZMB, TNF, GZMH, KLRG1

## Cytotoxic Lymphocyte Brain Human
Genes: ZNF683, HSH2D, TNFRSF9, CD3G, ITK, LAX1, ICOS

## Cytotoxic Lymphocyte Soft Tissue Human
Genes: EOMES, FGFBP2, GNLY, KLRC3, KLRC4, KLRD1

## Cytotoxic T Cell Brain Human
Genes: GZMB, GZMA, NKG7, PRF1, GZMH

## Cytotoxic T Cell Colorectum Human
Genes: GZMB, GZMA, IFNG, CCL4, NKG7, PRF1, CST7

## Cytotoxic T Cell Peripheral Blood Human
Genes: GNLY, CD8B, CD8A, GZMB, GZMA, PRF1, KLRG1

## Cytotoxic T Cell Skin Human
Genes: TIA1, MAPKAPK5, CRTAM, GZMB, GZMA, TCF7, PRF1

## Deep Layer Neuron Cortex Human
Genes: TBR1, CRYM, FEZF2, SOX5, FOXP2

## Definitive Endoderm Cell Endoderm Human
Genes: EOMES, LEFTY1, CXCR4, SOX17, GATA6

## Definitive Endoderm Cell Undefined Human
Genes: FOXA2, EOMES, LEFTY1, CXCR4, GATA6, MIXL1

## Delta Cell Liver Human
Genes: SLC38A1, RGS2, FFAR4, LEPR, SEC11C

## Dendritic Cell 2A Undefined Human
Genes: CLEC10A, CLEC4A, LTB, FCER1A, CD1C, CD3E

## Dendritic Cell Brain Human
Genes: NELL1, PTPRC, GNAO1, HLA-DPA1, HLA-DRA, ITGAX, FCER1A, CD1C

## Dendritic Cell Breast Human
Genes: NELL1, GNAO1, HLA-DPA1, HLA-DRA, ITGAX

## Dendritic Cell Colorectum Human
Genes: CSF1R, CD86, CD83, CD209, CD80, ITGAX, ICAM1, HLA-DRB1

## Dendritic Cell Decidua Human
Genes: LGALS2, GNAO1, HLA-DPA1, HLA-DRA, PPT1, CPVL, HLA-DQA1

## Dendritic Cell Intestine Human
Genes: CD86, CLEC4C, CD274, PTPRC, CD40, ITGAE, IL3RA, LAMP3

## Dendritic Cell Kidney Human
Genes: FLT3, S100A1, CLEC10A, HLA-DPA1, CLEC9A, FCER1A, CD1E, HLA-DRB1

## Dendritic Cell Lineage Bone Marrow Human
Genes: CD2, IL3RA, SIRPA, CD33, SIGLEC6

## Dendritic Cell Lineage Peripheral Blood Human
Genes: CD2, IL3RA, SIRPA, CD33, SIGLEC6

## Dendritic Cell Tonsil Human
Genes: CR1, THBD, CR2, CXCL13, VCAM1, MFGE8, DPP4

## Dental Pulp Stem Cell Dental Pulp Human
Genes: ITGB1, NT5E, PTPRC, THY1, CD44

## Dental Pulp Stem Cell Premolar Human
Genes: NT5E, PTPRC, CD9, CD14, CD34


Collection: CellMarker 2024
